Organism: Homo sapiens
Source: miEAA, miRPathDB GO Molecular function mature

microRNAs (5):
- hsa-let-7b-5p
- hsa-miR-17-5p
- hsa-miR-21-5p
- hsa-miR-342-5p
- hsa-miR-571

microRNA set: N-acetyltransferase activity
